# SNB19

Organism: Homo sapiens
Source: Harmonizome dataset CCLE Cell Line Gene CNV Profiles
Set type: cell line
Association: gene-cell line associations by copy number variation of gene across cell lines
Measurement: copy number variation by microarray

High copy number (793):
ENPP5, CFAP52, RUMY2, FCGR1BP, H2BP1, EMBP1, ADAM30, NOTCH2, CASC16, NUP54, HAO2, HSD3B2, HSD3B1, LINC00622, ZNF697, NBPF7P, REG4, HMGCS2, HSD3BP4, TOX3, CSN1S1, CSN2, SULT1E1, UGT2B4, AMTN,
STATH, CSN1S2BP, PRR27, HTN1, SULT1B1, HTN3, AMBN, ENAM, UTP3, SMR3B, JCHAIN, MUC7, CSN1S2AP, ODAM, FDCSP, CABS1, UGT2A1, DCK, OPRPN, CSN3, UGT2A2, SMR3A, RUFY3, GRSF1, MOB1B,
TECRL, PPBPP2, CXCL3, CXCL2, PARM1, BTC, UBA6-DT, GNRHR, TMPRSS11A, UBA6, STAP1, TMPRSS11D, TMPRSS11GP, SYT14P1, LOC550113, PHGDH, SCARB2, FAM47E-STBD1, FAM47E, UGT2B7, UGT2A3, UGT2B11, IRX5, CRNDE, IRX6,
MMP2, WARS2, TBX15, CES5A, LOC643802, AKTIP, CENPC, GC, CXCL1, PF4V1, CXCL5, PPBP, PF4, EPGN, EREG, EPHA5-AS1, EPHA5, RCHY1, THAP6, CDKL2, CXCL8, USO1, G3BP2, CXCL6, ODAPH,
AREG, TMPRSS11BNL, TMPRSS11B, FTLP10, IRX3, ART3, CXCL11, CXCL9, CXCL10, SDAD1, NAAA, LOC728040, AFP, ALB, COX18, PPEF2, AFM, RASSF6, SALL1, ANKRD17, CNEP1R1, HEATR3, CBLN1, C16orf78, RPGRIP1L,
CAPNS2, LPCAT2, LNX1, LNX1-AS2, LINC00919, LINC02911, MMUT, NPFFR2, LOC441025, FTO, TMPRSS11F, PNMA8B, PNMA8A, CCDC8, MTHFD2L, N4BP1, ADCY7, BRD7, SLC6A2, CES1P2, CYLD, NOD2, SNX20, UGT2B15, NKD1,
CENPQ, TMPRSS11E, DACT3-AS1, GNG8, DACT3, PTGIR, STRN4, FKRP, CALM3, PRKD2, MIR320E, SLC1A5, PPP5D1P, CHD9, TENT4B, PPIAL4G, ANKRD20A12P, RUMY4, LOC100507577, SIAH1, LONP2, GSX2, CHIC2, RPL21P44, ADAMTS3,
ZNF423, VASP, PPM1N, FOSB, RTN2, OPA3, ADGRL3, SHCBP1, PPP5C, NANOS2, NOVA2, DKFZP434J0226, IGFL3, IGFL2, IGFL1, IGFL4, HIF3A, MIR769, CCDC61, PGLYRP1, PDGFRA, ZNF180, GIPR, MIR642A, MIR642B,
MIR330, EML2-AS1, EML2, QPCTL, SNRPD2, GPR4, FBXO46, LOC388553, DMWD, SIX5, DMPK, POLR1G, ERCC1, KLC3, ABCC12, ERCC2, NETO2, HDIP1, ANKRD26P1, ABCC11, SYMPK, FOXA3, IRF2BP1, MYPOP, RSPH6A,
EXOC1, REST, NOA1, POLR2B, IGFBP7, SPINK2, ZNF229, MARK4, EXOC3L2, BLOC1S3, CKM, CEACAM20, SRGAP2B, GEMIN7, PPP1R37, CLASRP, ZNF296, TRAPPC6A, NKPD1, PPP1R13L, MYLK3, VPS35, ORC6, DNAJA2, GPT2,
SRP72, CEP135, ARL9, LOC644145, AASDH, PAICS, PPAT, IGFBP7-AS1, CEACAM22P, CLOCK, TMEM165, SRD5A3-AS1, IGSF23, PDCL2, NMU, ITFG1, SPMAP2L, RELB, APOC4, APOC1P1, APOC4-APOC2, APOC2, CLPTM1, CRACD, SRD5A3,
MIR4531, APOC1, LOC401134, KDR, ACTR8, SELENOK, CHDH, PVR, LINC00696, DUSP7, ITIH1, GLT8D1, SNORD69, SNORD19, GNL3, SPCS1, NEK4, SNORD19B, GRM2, TEX264, IQCF4P, IQCF6, IQCF3, IQCF1, IQCF5,
IQCF2, TOPAZ1, DCAF1, MANF, RBM15B, MIR4787, APOE, FIP1L1, RFT1, HEMK1, C3orf18, PRKCD, CISH, MAPKAPK3, ZMYND10, CYB561D2, TMEM115, NPRL2, WNT5A, IL17RB, RPL29, GPR62, PCBP4, RRP9, ABHD14A,
ACY1, PARP3, ABHD14B, RNU6-35P, CACNA2D3-AS1, LRTM1, ABHD14A-ACY1, MIR135A1, GLYCTK, MIR138-1, CEACAM19, MUSTN1, STIMATE, STIMATE-MUSTN1, CEACAM16, BAP1, POC1A, ITIH3, ITIH4, RAD54L2, TASOR, YTHDC1, CCDC66, IFRD2, HYAL3,
NAA80, HYAL1, HYAL2, TUSC2, ABHD5, HOPX, RBM5-AS1, CACNA1D, TOMM40, NECTIN2, USP19, QARS, MIR425, IMPDH2, WDR6, NDUFAF3, MIR191, DALRD3, MST1R, MON1A, RBM6, NICN1, P4HTM, AMT, TCTA,
QRICH1, APEH, MST1, LNX1-AS1, MIRLET7G, DAG1, WDR82, CACNA2D2, CDHR4, ALAS1, TWF2, TLR9, AMIGO3, RNF123, GMPPB, MIR5193, INKA1, ZNF221, IP6K1, ZNF226, ZNF445, TCAIM, KIT, ESRG, BCAM,
CBLC, DNAH1, TNNC1, PHF7, NISCH, SEMA3G, BCL3, ZKSCAN7, SNRK, PBRM1, ZNF233, ELP6, RASSF1, GNAI2, LSMEM2, SEMA3B, C3orf62, MIR4271, LOC653513, PFN1P2, LAMB2, CCDC71, KLHDC8B, CIMIP7, LAMB2P1,
UBA7, USP4, CAMKV, TRAIP, CXCL17, CNFN, LIPE, CIC, TMEM145, PRR19, MEGF8, PAFAH1B3, ARIH2, BSN, BSN-DT, PPM1M, ARIH2OS, ZNF222, ZNF284, ZNF223, ZNF155, TKT, LOC100505715, ZNF45, ZNF404,
ERC2-IT1, ZNF234, RHOA, SNRK-AS1, STAB1, SLC4A4, ANO10, PSG9, ZNF227, ZNF112, ZNF235, CYP2A13, CSPG5, CYP2F1, EXOSC5, B9D2, TMEM91, RBM5, MIR1226, IHO1, CEACAM1, CEACAM8, LOC100379224, ZNF225, ZNF224,
GSK3A, ERF, NT5DC2, UQCC5, ZNF526, DEDD2, PTH1R, MYL3, NRADDP, CCDC12, ZNF230, GPX1, IRGC, ZNF283, CADM4, ZNF575, ZNF428, ZNF576, SRRM5, ETHE1, PLAUR, IRGQ, PINLYP, XRCC1, GRIK5,
ZNF574, PSG7, POMGNT2, GASK1A, SEC22C, SS18L2, VIPR1, CYP2G1P, AXL, CCDC97, HNRNPUL1, MIR4323, LOC100505622, POU2F2, B3GNT8, BCKDHA, DMAC2, ERICH4, TGFB1, CEACAM7, SEMA3F, SLC38A3, GNAT1, DHX30, DCP1A,
SLC25A20, COL7A1, MIR711, UCN2, PRKAR2A, PHLDB3, LYPD3, CYP2S1, PHKB, RABAC1, ATP1A3, NBEAL2, SMG9, KCNN4, LYPD5, SETD2, LYZL4, DOCK3, NCKIPSD, CD79A, LYPD4, DMRTC2, RPS19, ARHGEF1, CEACAM3,
HIGD1A, CYP8B1, ACKR2, ZNF662, KRABD1, NKTR, INO80, PSG2, SLC26A6, TMEM89, UGT2B28, PSG3, FBXW12, PSG6, TEX101, PTPN23, UQCRC1, CEACAM21, CEACAM5, CEACAM4, PRG1, CD177, TSPAN2, TSHB, ZBTB47,
KLHL40, CCDC13, CCDC13-AS1, HHATL, LOC284344, CYP2B6, KIF9, CELSR3, MIR4793, SMARCC1, RBL2, TMEM42, MIR564, ZDHHC3, TGM4, CAMP, MIR4443, CCK, IP6K2, TREX1, XCR1, CCR1, CXCR6, CACNA2D3, MIA,
EGLN2, RAB4B-EGLN2, RAB4B, MIA-RAB4B, NUMBL, COQ8B, KLHL18, PSG4, PSG11, LARS2-AS1, LIMD1-AS1, LIMD1, LARS2, SPINK8, NME6, CCDC51, PLXNB1, ATRIP, TMA7, CDC25A, SLC6A20, CCR9, PSG1, MAP4, MIR3938,
NGF, CDCP1, EXOSC7, CLEC3B, PFKFB4, ZNF589, TMEM158, ACTMAP, ITPKC, CYP2A6, RTP3, CCR5, CCR2, CCR3, SNRPA, FYCO1, SACM1L, CYP2B7P, CEACAM6, PCAT19, KIF9-AS1, SIKE1, LTF, CCRL2, SYCP1,
LZTFL1, NHLH2, VANGL1, CASQ2, SHISA5, PRSS42P, EIF1B, CRIPTO, LRRC2, TMIE, ALS2CL, PRSS50, LOC100132146, APRG1, TRAK1, NRAS, CSDE1, MOBP, SLC22A15, ENTPD3, ENTPD3-AS1, RPL14, ZNF619, ZNF620, ZNF621,
TRIM33, PSG5, AMPD1, MAB21L3, MIR942, TRIM45, TTF2, CD101, MIR320B1, CD58, CD2, MIR26A1, VILL, SLC25A38, EIF1B-AS1, SNORA6, RPSA, SNORA62, GORASP1, TTC21A, XIRP1, CX3CR1, CCR8, GOLGA4, BCAS2,
ERC2, DENND2C, CYP2A7, DCLK3, EPM2AIP1, SAFB, WDR48, SLC22A14, SLC22A13, OSBPL10-AS1, MYD88, OXSR1, ACAA1, DLEC1, ATP1A1, ATP1A1-AS1, PTGFRN, BLVRB, PLCD1, VTCN1, WDR3, CSRNP1, PSG8, PCDH15, TRANK1,
MICOS13, MYRIP, HSD11B1L, RPL36, MLH1, MIR128-2, LTBP4, STT3B, LRRFIP2, SERTAD3, IGSF3, PDCD6IP, MAN1A2, GDAP2, STAC, ULK4, CLASP2, ACVR2B-AS1, ACVR2B, LONP1, FBXL2, SCN10A, SHKBP1, ZNF860, TENT5C,
SERTAD1, PRX, HIPK4, PLD3, GADL1, SPAG17, UBP1, ITGA9, TMPPE, CNOT10, XYLB, SUSD5, CRTAP, EXOG, GLB1, CCR4, TRIM71, OSBPL10, ZNF829, C19orf47, MIR641, CCNP, TTC9B, CTNNB1, SCN11A,
SCN5A, CATSPERD, GPD1L, EOMES, TGFBR2, MAP3K10, LINC00693, ZNF568, ZNF345, AZI2, CMTM6, SPTBN4, CMTM8, CMC1, CMTM7, ARPP21, KCTD15, AKT2

Low copy number (122):
KRT19P2, APLF, MIR492, AIFM3, TRPM3, MIR2053, RFTN1, LZTR1, YBX3, KRT33B, FBLN7, SETBP1, ZCCHC7, XXYLT1, CTNNA3, GALNT14, KIF16B, HTRA1, CABYR, RMC1, NPC1, TTC39C, ANKRD29, COL18A1, MIR320C2,
RIOK3, SPATA31C1, CABLES1, HRH4, IMPACT, OSBPL1A, CDKN2C, CASP3, LAMA3, SERHL, RRP7A, SS18, PSMA8, MIR622, LINC00353, FAF1, ACTN1, CENPU, LOC728175, AQP4, PCAT18, PRIMPOL, LINC00559, TAF4B, AQP4-AS1,
USP22, LOC729950, OR4C11, CSMD3, SLC35D4, MARCHF11, B4GALT6, SLC25A52, KCTD1, RNF125, RNF138, MIR302F, DSC2, DSC1, TTR, TRAPPC8, MEP1B, DSC3, LOC100652770, WBP11P1, DSG1, IRF2, DSG2, ZNF521, DSG4,
ZNF271P, ZNF24, ZNF396, MIR3975, MIR187, C18ORF21, INO80C, CHST9, KLHL14, DSG3, CDH2, ENPP6, MAPRE2, GALNT1, SLC39A6, ELP2, WNK1, DTNA, BDKRB2, MIR4318, NOL4, ARHGEF26-AS1, BDKRB1, TPGS2, PSTPIP2,
SLC14A1, ZNF397, ZSCAN30, LINC00273, SERPINB12, SERPINB13, SERPINB7, SERPINB3, VPS4B, KDSR, ZCCHC2, ASXL3, KC6, EPG5, MIR4319, SIGLEC15, SERPINB4, NRG3, HAUS1, PIK3C3, LRRC37A2, SYT4
